Organism: Homo sapiens
Source: Harmonizome dataset GeneRIF Biological Term Annotations
Set type: biological term
Association: gene-biological term associations from literature-supported statements describing functions of genes
Measurement: association by literature curation

Genes (29):
- ABCB1 (ATP binding cassette subfamily B member 1)
- SRD5A2 (steroid 5 alpha-reductase 2)
- HTR2A (5-hydroxytryptamine receptor 2A)
- MED1 (mediator complex subunit 1)
- TCF7L2 (transcription factor 7 like 2)
- PDE4B (phosphodiesterase 4B)
- DRD3 (dopamine receptor D3)
- TSPAN18 (tetraspanin 18)
- PDGFRB (platelet derived growth factor receptor beta)
- GABRB2 (gamma-aminobutyric acid type A receptor subunit beta2)
- RGS4 (regulator of G protein signaling 4)
- MAOB (monoamine oxidase B)
- GPR50 (G protein-coupled receptor 50)
- DRD2 (dopamine receptor D2)
- GPR78 (G protein-coupled receptor 78)
- NRG1 (neuregulin 1)
- COMT (catechol-O-methyltransferase)
- AKT1 (AKT serine/threonine kinase 1)
- SLC6A3 (solute carrier family 6 member 3)
- HTR1A (5-hydroxytryptamine receptor 1A)
- DISC1 (DISC1 scaffold protein)
- VIPR2 (vasoactive intestinal peptide receptor 2)
- SLC6A4 (solute carrier family 6 member 4)
- GABRG2 (gamma-aminobutyric acid type A receptor subunit gamma2)
- MLC1 (modulator of VRAC current 1)
- SHANK3 (SH3 and multiple ankyrin repeat domains 3)
- B3GAT2 (beta-1,3-glucuronyltransferase 2)
- PPP1R1B (protein phosphatase 1 regulatory inhibitor subunit 1B)
- DCLK1 (doublecortin like kinase 1)

Gene list: scz
